Organism: Homo sapiens
Source: Harmonizome dataset GTEx Tissue-Specific Aging Signatures
Set type: tissue sample
Association: gene-tissue sample associations by differential expression of gene across tissue samples
Measurement: gene expression by RNA-seq

Increased expression (249):
THBS3, HSF4, PTCHD4, ACBD4, SNRPA, SLC25A27, CSAD, SRSF5, PRADX, PJVK, LNCTAM34A, SNHG19, TMEM178A, WDR86, ZNF747-DT, WBP1, DICER1-AS1, GDF15, LMNTD2, NRN1L, LCAT, INO80B, MELTF-AS1, NME3, FBXO44,
AZIN2, CPLX1, IRF3, D2HGDH, EPHA5, FKBP8, POU2AF3, RHPN1, PDCD6IP-DT, SLC67A1, RPL7AP43, FMO3, SPATA18, CATIP, DPP7, SLC2A3, CTBP1, RCCD1, PAM16, CYP4F32P, EYA4, ASMER1, EDA2R, STX16, HSBP1L1,
ZBED11, SNHG7, MICA, ACD, AMT, ECHDC2, NUPR1, ACSS1, RARRES2, RBM19, DCST2, SLC25A37, TBX6, ENKD1, CDC34, LETMD1, ITGA2B, PGGHG, WDR86-AS1, CCDC13-AS1, EPHA5-AS1, CA11, RGMB-AS1, RADX, CNIH3,
MIR34AHG, ATXN7L2, WDR27, DONSON, TUBG2, HAVCR1P1, RPS3AP38, ZNF436-AS1, MAPK15, TRMT61A, DDIT3, RYR3-DT, PAQR6, TRAF3IP2-AS1, TNFRSF10C, PIP5KL1, OVOL2, SRSF1, CCDC183, PCED1A, LINC-PINT, CDK3, PRANCR, SPNS1, SLC6A12-AS1,
FAM193B, SPAG8, CENPT, RPL18, MIF4GD-DT, SYNGR1, TOP1MT, GRAMD2B, CFAP91, EOLA2-DT, DRD4, LOC730183, DPH7, PHF1, SHFL, IDUA, FAM90A1, ARHGAP33, PTDSS2, SCIRT, FHIT, GGA1, TSEN54, MZT2B, DHRS1,
TTC14, BAIAP2L2, UPK3BP1, HBA2, TDRD10, TMEM240, RASSF7, EGFL8, ZNF248, POGZ, AMY2B, MEF2C-AS1, HSF1, KRTAP5-1, PPM1J, AMN, ZNF83, GNPTG, CATIP-AS1, ANKRD37, SCARNA17, RAB24, FAM27E3, LINC00240, APTR,
FBXW4, CIAO3, SNHG32, RUFY1-AS1, PCSK4, C2orf92, QTRT1, LNCOG, SMCO3, NFKBIL1, EXD3, PNISR, RFNG, HBA1, THBS3-AS1, ZDHHC11, CIMAP1C, RNF208, SPIN2B, POLRMT, CPT1B, TCEA2, TCIM, KRTCAP3, C16orf86,
LAT, TUBE1, CEP290, HPX, NIT1, GABBR1, DVL2, PPP1R3E, SMPD3, TMEM116, GDI1, CCDC30, KNDC1, CLIC6, ANKS3, SYT15B, UBXN1, DAPL1, CDC20-DT, DYNLT2, NEIL1, RANBP10, WDR59, KAT2A, GSTM2,
LRRC43, SNHG8, ZMAT3, FBXO2, LINC02018, IFRD1, ARGLU1, KIAA0753, LINC00222, GAS6, NISCH, P4HTM, ANKRD42-DT, LOC101928965, S100A13, SEMA4G, SPACDR, SLC25A14, ATP5IF1, TRIM45, RPL35, MACROD1, ABITRAM, LUC7L, SALL4,
BORCS8-MEF2B, KIF12, HBB, FAM229A, RNF144A, CSNK1E, TTLL3, SMBD1P, CADM2, SYCE1L, RPL31P34, RPL13AP12, TRIM17, GATA6-AS1, CPNE8-AS1, TMEM91, SAP30-DT, SH3GLB2, CEP112, MPO, ELMO3, IFT43, HSPA6, DUXAP8

Decreased expression (250):
ZNF518B, AAR2, GIMAP6, FECH, NCOA4, MUL1, SPRTN, LCMT2, GNPNAT1, DCAF7, CLP1, DHX8, BCL9, UBE3C, TSKU, HPS6, DLD, TRMT10C, MSANTD4, DDX28, HNRNPUL2, WDR44, ELP3, ZBED1, FEM1B,
PARP4, TSPYL5, KEAP1, ZSCAN12, PGAM1, TRIM16, CLTC, SMG8, MGA, COA7, RRAGA, ZNF41, GSPT2, GPAM, CHAMP1, DOLK, CCNJ, CAP1, CSTF1, ITPRIPL2, PSMD1, DHDDS, SPTLC2, C6orf47, FAF2,
ZNF689, UBIAD1, NEFH, AFG3L2, RRP1B, FOXO1, KPNA2, TAF5L, CDC42, PSMC1, MRPS22, GRAP, ZBTB38, RAP1GDS1, BRCC3, GSK3B, KBTBD4, MCM4, VIRMA, GLUD2, SMU1, SEC31A, LANCL2, POP1, ATMIN,
TXNRD1, TMEM127, GMEB1, INPP5A, NOL11, TRIM24, DYNC1I2, RTL6, SON, IGF2BP3, ARHGAP11A, SLC35B4, DBR1, NBEA, DDX1, GSR, CHMP1B, PDE12, PREX1, FBXL5, CUL3, ADPRH, TUBB4B, UTP23, NDUFS1,
NIF3L1, MAN1A2, CNP, LUZP1, HHIPL2, TFRC, OLFM2, VEGFD, AQR, TJP1, PIK3R4, WDR3, RIOK2, NSMCE3, GOLGA5, MIEF1, BAZ1B, PLAA, VCP, AIMP2, APC, PIK3C3, ZNF469, CSTF2T, SUPT16H,
BRF2, KTI12, GTF3C4, IMMT, PHAX, RUNDC1, USP7, TUBA1C, UBE2J1, CARD6, RALGAPB, SPTY2D1, RAB35, RAB11A, POLR1F, E2F6, TRIM32, ERC1, HPDL, CPSF2, UFSP1, MAP10, NRAS, LYZ, SF3B4,
ANKRD40, IBTK, POLR2B, TP53RK, UTP3, YTHDF2, ABT1, UMPS, LRRC8D, CTR9, FASTKD5, PODXL, TSN, ACAT1, GTF2A1, ABRAXAS2, ZNF426, P2RY1, MOCS3, CARMIL1, C5orf22, MAPK7, PLPP3, PDHB, RBM12,
ZNF747, NBN, RRM1, PREP, VCPIP1, PBX1, MR1, ACOT9, EPHB4, TOE1, ARID1A, AFF2, QTRT2, NUP133, ASF1A, MYORG, GIMAP7, C3orf38, URB2, THUMPD3, GTF2E1, ACTRT3, NES, EXO5, PSMA6,
NPTX1, CHPF2, YIPF5, AGPS, ZFP3, ZBTB6, OSGIN1, BAK1, IMP3, MED1, TNFRSF11B, TMEM102, ANXA6, KCTD20, BLOC1S3, AP5M1, HMGCR, UBASH3B, FRYL, NKAPL, DYSF, AKR1C2, GALNT2, KDM4A, LATS1,
SRPX, ZNF416, RECQL, VTA1, CNPPD1, KIFBP, PBRM1, SRR, GIMAP4, DUSP7, PPP1R8, DNAJC14, SRBD1, TXNDC9, NOMO2, PSMD14, MRPL35, HCG11, POSTN, SNAI2, USP10, MRPL46, MANEA, SH3PXD2B, HK1

Gene list: GTEx Thyroid 20-29 vs 70-79
aging signature described by "GTEx [Tissue] [Background Age] vs [Sample Age]" (Genotype Tissue Expression)
